Organism: Homo sapiens
Source: Gene Ontology annotations
Aspect: biological process
Evidence codes: IDA direct assay; IMP mutant phenotype

Genes annotated directly (2):
- MICALL1 (MICAL like 1): involved in, IMP PMID:19864458
- VPS13B (vacuolar protein sorting 13 homolog B): involved in, IDA PMID:30962439

GO term: slow endocytic recycling
The directed movement of membrane-bounded vesicles from deep (non-peripheral) compartments endocytic compartments back to the plasma membrane where they are recycled for further rounds of transport.
Identifier: GO:0032458
Parent terms: is a endocytic recycling
